PAK5 (p21 (RAC1) activated kinase 5)
Homo sapiens, KEA3, PhosD.All library

Content: substrates predicted by PhosD

Predicted substrates (6):
- PAK5 (p21 (RAC1) activated kinase 5)
- MAPK1 (mitogen-activated protein kinase 1)
- MAPK3 (mitogen-activated protein kinase 3)
- PRKAA1 (protein kinase AMP-activated catalytic subunit alpha 1)
- AKT1 (AKT serine/threonine kinase 1)
- MAPK6 (mitogen-activated protein kinase 6)
